# PD059758

Organism: Homo sapiens
Source: Probes & Drugs

Targets (7):
- CA9 (carbonic anhydrase 9): biochemical pActivity 5.51
- CA4 (carbonic anhydrase 4): biochemical pActivity 5.35
- ADORA3 (adenosine A3 receptor): cellular pActivity 4.96
- CA2 (carbonic anhydrase 2): biochemical pActivity 5.47
- ADORA1 (adenosine A1 receptor): biochemical pActivity 5.99
- CA1 (carbonic anhydrase 1): biochemical pActivity 5.2
- ADORA2A (adenosine A2a receptor): biochemical pActivity 5.3
